Organism: Homo sapiens
Source: DisGeNET, all sources
Class: Disease or Syndrome

Score 0.3 or more (2):
- KIT (KIT proto-oncogene, receptor tyrosine kinase)
- FOXF1 (forkhead box F1)

Score 0.1 to 0.3 (3):
- TET2 (tet methylcytosine dioxygenase 2)
- SRSF2 (serine and arginine rich splicing factor 2)
- ASXL1 (ASXL transcriptional regulator 1)

Score below 0.1, mostly text-mined (93):
NTRK1, CD34, PDGFRA, TNFRSF8, IL2RA, ISG20, STAT5A, STAT5B, IL6, IL9, CD274, IGHE, JAK2, NGF, TPSAB1, TPSD1, FIP1L1, IL31, ABL1, ABL2, ALK, AR, RERE, BCL2, BCL2L1,
BCR, BDNF, CEACAM1, CASP3, RUNX2, RUNX1, RUNX1T1, TNFSF8, CD44, CD72, CPA3, FGFR1, HBM, HSPG2, IDH2, IL4, IL4R, IL6R, IL13, ITGA5, ITGAV, KIR2DL4, KRAS, KRT14, KITLG,
MITF, MPL, NPM1, NRAS, PDCD1, PDGFRB, ENPP3, SERPINB6, PTPN11, RPL17, CCL2, SLC16A1, SNCA, SOAT1, SST, STAT3, TAC1, TACR1, TLR2, TLR4, TPM3, TPT1, UBE2N, VIP, TRPV1,
TNFSF10, TNFRSF10A, SPATA2, IKZF1, CCL26, SF3B1, IL37, MCAT, CPA4, ZMYND10, TLR9, SLAMF8, KIDINS220, TPSB2, MCPH1, IL33, RASGRP4, RPL17-C18orf32

Disease: Mastocytosis
UMLS: C0024899
